peptidyl-lysine modification
Escherichia coli K-12, Gene Ontology annotations

The modification of peptidyl-lysine.

Identifier: GO:0018205
Parent terms: is a protein modification process
Child terms with annotated genes: protein lipoylation (3); protein desumoylation (1); peptidyl-lysine methylation (1); peptidyl-lysine acetylation (7); peptidyl-lysine deacetylation (1); peptidyl-lysine desuccinylation (1)
Aspect: biological process
Evidence codes: IMP mutant phenotype

Genes annotated directly (1):
- tmcA (tRNA(Met) cytidine acetyltransferase): involved in, IMP PMID:34903851

Further genes annotated to more specific terms (13):
acs, cheY, cobB, elaD, lipA, lipB, lplA, patZ, phnO, prmA, rimI, yiaC, yjaB
